# homocysteine metabolic process

Organism: Bos taurus
Source: Gene Ontology annotations
Aspect: biological process
Evidence codes: IBA biological aspect of ancestor; IEA electronic annotation; ISS sequence or structural similarity

The chemical reactions and pathways involving homocysteine, the amino acid alpha-amino-gamma-mercaptobutanoic acid. Homocysteine is an important intermediate in the metabolic reactions of its S-methyl derivative, methionine.

Genes annotated directly (2):
- DPEP1 (dipeptidase 1): involved in, ISS
- MTRR (5-methyltetrahydrofolate-homocysteine methyltransferase reductase): involved in, IBA; IEA

Genes annotated directly: involved in, IEA (4):
MTHFR, CPS1, MARS1, CBS

Further genes annotated to more specific terms (10):
- A0A3Q1M2L1
- ADI1 (acireductone dioxygenase 1)
- AHCY (adenosylhomocysteinase)
- AHCYL2 (adenosylhomocysteinase like 2)
- APIP (APAF1 interacting protein)
- BLMH (bleomycin hydrolase)
- CTH (cystathionine gamma-lyase)
- ENOPH1 (enolase-phosphatase 1)
- MRI1 (methylthioribose-1-phosphate isomerase 1)
- MTAP (methylthioadenosine phosphorylase)

Identifier: GO:0050667
Synonyms: Hcy metabolic process; Hcy metabolism; homocysteine metabolism
Parent terms: is a sulfur amino acid metabolic process; is a non-proteinogenic amino acid metabolic process
Child terms with annotated genes: transsulfuration (2); L-methionine cycle (7); L-homocysteine catabolic process (3)
